Organism: Homo sapiens
Source: miEAA, MNDR precursor

microRNAs (12):
hsa-mir-1184-1, hsa-mir-451a, hsa-mir-124-2, hsa-mir-663a, hsa-mir-151a, hsa-mir-486-1, hsa-mir-124-3, hsa-mir-203a, hsa-mir-509-1, hsa-mir-1972-1, hsa-mir-664a, hsa-mir-371a

microRNA set: Leukemia Myelogenous Chronic BCR-ABL Positive
